GO term: protein phosphatase type 1 complex
Species: Xenopus tropicalis
Database: Gene Ontology annotations
Description: A protein complex that possesses magnesium-dependent protein serine/threonine phosphatase (AMD phosphatase) activity, and consists of a catalytic subunit and one or more regulatory subunits that dictates the phosphatase's substrate specificity, function, and activity.
Identifier: GO:0000164
Parent terms: is a protein serine/threonine phosphatase complex; part of cytoplasm
Child terms with annotated genes: PTW/PP1 phosphatase complex (4)
Aspect: cellular component
Evidence codes: IBA biological aspect of ancestor; IEA electronic annotation

Genes annotated directly (1):
- ppp1r3b (protein phosphatase 1 regulatory subunit 3B): part of, IEA; IBA

Genes annotated directly: part of, IBA (9):
LOC100486900 LOC100489802 ppp1r15b ppp1r3a ppp1r3c ppp1r3c.2 ppp1r3d ppp1r3e ppp1r3g

Further genes annotated to more specific terms (4):
ppp1r10 wdr82 tox4 ppp1cb
